# ZNF202 (zinc finger protein 202)

Organism: Homo sapiens
Source: DoRothEA, low-confidence levels D and E
Confidence scale: A (highest, curated) to E (lowest, predicted from motifs or co-expression)

Confidence E, negative mode of regulation (602):
POP5, GPN1, FAM133B, RPP40, SMG7, CSRNP2, DHX9, FASTKD3, DDX31, LSM7, POLR3D, TAF5, ZNF582, SPOUT1, TMEM201, PSME2, TRMT44, BRD2, ABCF3, DRG2, ZNF761, GCN1, DDX55, RFC4, WDR33,
FSAF1, POLR1C, P2RY11, POLD3, DCAF4, LIME1, ASB6, METTL2B, PAXIP1, ZNF335, POLG, ZGPAT, USP42, C11orf98, TRMT5, NCBP1, ZNF485, YARS2, METTL2A, POM121, NUP35, TENT4A, ANKS6, CPSF7, UTP6,
TANGO6, PYCR2, SETD6, ZNF558, TTLL4, TUBGCP4, PAK1IP1, BYSL, EIF2B1, DENND4B, DGCR8, CHRNA10, LARS1, PWWP2A, WDR4, RPIA, EARS2, TMEM138, PINX1, TYW2, TAOK2, WDR75, ZNF354B, LTV1, E4F1,
MSANTD2, IQCB1, ZNF623, UBE2O, FBXO22, HARS2, UBQLN4, AARS2, KIN, PPAN, PGBD2, MDN1, NOP2, ESF1, MRPL46, ATG16L1, ZNF35, USP21, NGDN, TXLNA, MTERF3, ZC3H11A, SRRT, QSOX2, MUTYH,
DNAJA3, ALKBH2, RIOK1, RRP8, ZNF814, ABCA1, BRPF1, ILKAP, ENTR1, PTCD3, MTRFR, USE1, NIFK, NXF1, SLC12A9, NOC2L, IMP4, LYG1, ZSCAN9, EMC1, SMARCC1, RTL10, KRI1, PFAS, HARS1,
ZNF384, PRMT5, UMPS, MED19, ITFG2, RBM23, ACTL6A, ZNF549, AGAP6, FUS, HINFP, SLC25A17, COG2, THEM4, GPN2, SUPT20H, SMARCD1, CHMP7, MSTO1, DDX56, PUM3, UBE2J2, GPHRB, MCRS1, RIOX2,
ZNF646, TRMT13, FERRY3, SMYD5, WDR89, PDCD2L, TEPSIN, GEMIN5, PGS1, L3MBTL2, NPIPA1, FIZ1, RIPK1, ATR, ZBTB49, GOSR2, POMGNT1, FBXO5, TAF4, NOL11, ATXN7L2, ZNF81, DNAJC2, TWNK, SYMPK,
CTU1, EP400P1, LIG3, ANKHD1-EIF4EBP3, RRP1B, ZSCAN29, MZF1, CDK13, STRIP1, EXO5, ZNF879, SHQ1, XPO5, LYAR, SNX11, ZBTB48, RPUSD4, TMEM216, EYA3, ATP13A1, GRWD1, ERI1, C16orf46, COASY, HGH1,
POLR2D, EDC4, RRS1, NOL8, UBE2G2, B3GAT3, CCT4, NUFIP1, ZNF26, ZNF562, PYGO2, NOP56, UBE2Z, ZNF239, DUSP12, FASTKD4, KLC2, SLFNL1, SMARCAD1, PDCD7, ADPGK, PPP1R10, DDX27, CHERP, NEURL4,
ZW10, POLR1B, RANGAP1, SSRP1, ZNHIT6, NAT10, TJAP1, BAX, TOE1, NUP205, RPP21, ODF2, ZDHHC18, FNTA, UTP18, GOLGA3, NUP62, PRCC, KDM2A, CXXC1, KCTD13, NELFCD, PTRH2, PCNX4, SF3B3,
RAE1, PRPF4, C10orf88, METAP1D, TRIM65, PNPT1, REXO4, EDC3, ZNF140, ZBED4, ZCCHC8, LTO1, PCID2, GPS2, NDUFAF4, ISG20L2, ZNF502, ZNF41, TRA2A, TBCCD1, MTERF1, AFG2B, C2orf42, ABCF2, TDG,
KLHL18, CACTIN, RNPS1, ZNF181, HNRNPH1, ZNF785, PAM16, NLE1, ZCCHC9, KCTD6, URGCP, ZNF317, TRIM28, VPS16, ZNF565, ZDHHC16, DDX49, ZNF480, ZNF550, PRPF38B, DCAF17, DEF8, TIMM21, TTI1, TXNL4B,
CDK10, PDRG1, NR2C2AP, ZSCAN25, ZSCAN22, GGA3, PHF12, ZC3HC1, BCS1L, NAT9, TEFM, PPID, MED17, ZNF2, TTLL11, ZNF783, MED20, ISY1, POLR1G, ZC3H7B, ZNF263, COMMD5, NOM1, MRM1, BCCIP,
TTC9C, PDCD11, ZNF691, ZNF557, PDCD2, DHX34, LETM1, UTP14A, DHX33, AXIN1, POLR3E, EED, CNKSR1, ZNF354A, DHODH, PUS7, ACTR5, CRTC2, ZNF7, RRP1, ZKSCAN5, BRD9, GATD1, EIF2B5, SUPT7L,
RCC2, HEATR1, TOP3A, BRIX1, EP400, PRDM15, TCOF1, TEX10, PUS1, YAE1, INO80, DDX23, ZNF276, TARBP2, E2F4, POLR3B, ARMC5, ZNF830, SMG5, CIAO1, KRTCAP2, SENP3, CHORDC1, CCDC137, MBD1,
SAP30BP, GCNA, NSUN5, ZNF195, MIS12, CYBC1, ANKRD49, BANP, HNRNPC, TAF1A, LRRC14, ABCB6, PRPF38A, COLGALT1, CFAP157, ATAD3B, TSEN54, DCAF13, DDX20, POLD1, ACIN1, HNRNPH3, TRMT6, PRR3, MORC2,
RBM22, GEMIN6, EIF1AD, ABHD16A, TATDN2, DDX39A, ATXN2L, MTO1, AMMECR1L, ATAT1, PTBP1, EEF1E1, TRMT61A, GMEB1, ZNF786, NME6, WDR46, ZC3H18, TTC4, U2AF2, DPAGT1, TIMELESS, POMT2, DKC1, CRYGS,
MAK16, AEN, CNOT3, PISD, CAPN15, KLHDC4, LRRC69, EDRF1, SCRIB, CATSPERH, UQCC1, SAAL1, PLXNA1, PUS3, TARDBP, FEM1A, ERCC4, THADA, METTL3, TP53, PTCD1, LRWD1, ZNF544, ZNF473, UNK,
MARS1, AARSD1, ZNF547, TRIM68, GBA2, AIRIM, SMPD4, TGDS, AMACR, POLDIP3, POLR3A, RRP12, ELP1, PTPN2, CTU2, MUS81, LINS1, RPP38, GLYR1, SRSF6, TRNT1, UCP3, THOC6, TASOR2, FLAD1,
ZNF696, ZNF200, DPH7, TCERG1, TRMT1, GATC, DPH2, ZNF576, SUV39H2, ILF3, AUP1, PPAT, ZBED5, FBXO45, EMG1, ZNF146, RBM28, INTS11, EEF2KMT, ANAPC7, INTS15, COX10, PMS1, TSEN2, KANSL2,
WRAP53, SRSF7, CHTOP, NSUN2, DNAJC16, RBM26, SLC5A6, IPO4, DUS3L, MYH3, NOL6, FAAP100, ATXN7L3, ZNF671, POLD2, NCBP2, ZNF234, ZDHHC23, ZNF410, NUP42, NCOA5, RSAD1, RPF2, MRPL38, NOL12,
MBD3, METTL18, PCF11, TADA2A, SART3, BMS1, MMS19, TRIM27, UTP20, EEF1D, COIL, GORAB, PELP1, TSFM, NCBP3, PRR14L, DHX30, TYW5, DDX51, RBM14, UPF1, WDCP, SENP1, MTG2, GAR1,
METTL1, EXOSC3, ZNF75A, SRSF1, ZNF212, BOD1, SAFB, CLK2, STRN4, TMEM260, NOL9, SURF6, SETDB1, RBBP5, ZNF316, NVL, EXOSC2, MITD1, DAXX, SCAF4, MEPCE, SNRNP40, RBM10, RER1, VMA12,
WDR5, LSG1, MPHOSPH10, ZNF343, POGLUT1, ZNF749, ZNF746, ZBTB35, URB1, AKAP8, POLR2H, SETD4, CAD, RXYLT1, OTUD4, POGK, ADPRS, ERAL1, CARNMT1, WDR36, QTRT2, DERL2, SIRT7, RBM4, WRAP73,
CFAP298, UTP25
